Gene list: HP_ABNORMAL_ENDOCRINE_MORPHOLOGY
Species: Homo sapiens
Database: MSigDB 2026.2.Hs, Human Phenotype Ontology
Description: Abnormal endocrine morphology. Any anomaly of the structure of an organ ofthe endocrine system. []
Exact source: HP:0031071

Members (115):
- ABCD1 (ATP binding cassette subfamily D member 1)
- ADA (adenosine deaminase)
- ADH5 (alcohol dehydrogenase 5 (class III), chi polypeptide)
- AIRE (autoimmune regulator)
- ALK (ALK receptor tyrosine kinase)
- APC (APC regulator of Wnt signaling pathway)
- ARMC5 (armadillo repeat containing 5)
- ATP6V1B2 (ATPase H+ transporting V1 subunit B2)
- ATRX (ATRX chromatin remodeler)
- BCAP31 (B cell receptor associated protein 31)
- BMP4 (bone morphogenetic protein 4)
- BRAF (B-Raf proto-oncogene, serine/threonine kinase)
- CACNA1D (calcium voltage-gated channel subunit alpha1 D)
- CACNA1S (calcium voltage-gated channel subunit alpha1 S)
- CCDC22 (CCC complex scaffolding subunit CCDC22)
- CCM2 (CCM2 scaffold protein)
- CCND1 (cyclin D1)
- CDH23 (cadherin related 23)
- CDKN1B (cyclin dependent kinase inhibitor 1B)
- CDKN1C (cyclin dependent kinase inhibitor 1C)
- CDKN2A (cyclin dependent kinase inhibitor 2A)
- CDKN2B (cyclin dependent kinase inhibitor 2B)
- CDON (cell adhesion associated, oncogene regulated)
- CHEK2 (checkpoint kinase 2)
- CILK1 (ciliogenesis associated kinase 1)
- CLCN2 (chloride voltage-gated channel 2)
- CTNNB1 (catenin beta 1)
- CYP11A1 (cytochrome P450 family 11 subfamily A member 1)
- CYP11B1 (cytochrome P450 family 11 subfamily B member 1)
- CYP11B2 (cytochrome P450 family 11 subfamily B member 2)
- CYP17A1 (cytochrome P450 family 17 subfamily A member 1)
- CYP21A2 (cytochrome P450 family 21 subfamily A member 2)
- DLST (dihydrolipoamide S-succinyltransferase)
- DNMT3A (DNA methyltransferase 3 alpha)
- DPYSL5 (dihydropyrimidinase like 5)
- EPAS1 (endothelial PAS domain protein 1)
- FH (fumarate hydratase)
- GK (glycerol kinase)
- GLI3 (GLI family zinc finger 3)
- GNAS (GNAS complex locus)
- GPR161 (G protein-coupled receptor 161)
- H6PD (hexose-6-phosphate dehydrogenase/glucose 1-dehydrogenase)
- HESX1 (HESX homeobox 1)
- HSD11B1 (hydroxysteroid 11-beta dehydrogenase 1)
- HSD3B2 (hydroxy-delta-5-steroid dehydrogenase, 3 beta- and steroid delta-isomerase 2)
- HYLS1 (HYLS1 centriolar and ciliogenesis associated)
- IDH1 (isocitrate dehydrogenase (NADP(+)) 1)
- IDH2 (isocitrate dehydrogenase (NADP(+)) 2)
- IGF2 (insulin like growth factor 2)
- KCNE3 (potassium voltage-gated channel subfamily E regulatory subunit 3)
- KCNJ5 (potassium inwardly rectifying channel subfamily J member 5)
- KCNQ1 (potassium voltage-gated channel subfamily Q member 1)
- KCNQ1OT1 (KCNQ1 opposite strand/antisense transcript 1)
- KDM1A (lysine demethylase 1A)
- KIF1B (kinesin family member 1B)
- KRIT1 (KRIT1 ankyrin repeat containing)
- LHX4 (LIM homeobox 4)
- LIPA (lipase A, lysosomal acid type)
- LMNA (lamin A/C)
- LTBP4 (latent transforming growth factor beta binding protein 4)
- MAX (MYC associated transcriptional regulator X)
- MDH2 (malate dehydrogenase 2)
- MDM2 (MDM2 proto-oncogene)
- MEN1 (menin 1)
- MKS1 (MKS transition zone complex subunit 1)
- MTHFR (methylenetetrahydrofolate reductase)
- NF1 (neurofibromin 1)
- NR0B1 (nuclear receptor subfamily 0 group B member 1)
- NR3C1 (nuclear receptor subfamily 3 group C member 1)
- NSDHL (NAD(P) dependent 3-beta-hydroxysteroid dehydrogenase NSDHL)
- PDCD10 (programmed cell death 10)
- PDE11A (phosphodiesterase 11A)
- PDE8B (phosphodiesterase 8B)
- PEX1 (peroxisomal biogenesis factor 1)
- PIK3CA (phosphatidylinositol-4,5-bisphosphate 3-kinase catalytic subunit alpha)
- PLXND1 (plexin D1)
- POLE (DNA polymerase epsilon, catalytic subunit)
- POMC (proopiomelanocortin)
- POR (cytochrome p450 oxidoreductase)
- PRKACA (protein kinase cAMP-activated catalytic subunit alpha)
- PRKAR1A (protein kinase cAMP-dependent type I regulatory subunit alpha)
- PROKR2 (prokineticin receptor 2)
- PTEN (phosphatase and tensin homolog)
- RET (ret proto-oncogene)
- ROBO1 (roundabout guidance receptor 1)
- SAMD9 (sterile alpha motif domain containing 9)
- SCN4A (sodium voltage-gated channel alpha subunit 4)
- SDHA (succinate dehydrogenase complex flavoprotein subunit A)
- SDHAF2 (succinate dehydrogenase complex assembly factor 2)
- SDHB (succinate dehydrogenase complex iron sulfur subunit B)
- SDHC (succinate dehydrogenase complex subunit C)
- SDHD (succinate dehydrogenase complex subunit D)
- SIX3 (SIX homeobox 3)
- SLC25A11 (solute carrier family 25 member 11)
- STAR (steroidogenic acute regulatory protein)
- TBC1D24 (TBC1 domain family member 24)
- TBC1D32 (TBC1 domain family member 32)
- TBC1D7 (TBC1 domain family member 7)
- TBX19 (T-box transcription factor 19)
- TERT (telomerase reverse transcriptase)
- TMEM127 (transmembrane protein 127)
- TP53 (tumor protein p53)
- USP48 (ubiquitin specific peptidase 48)
- USP8 (ubiquitin specific peptidase 8)
- VANGL2 (VANGL planar cell polarity protein 2)
- VHL (von Hippel-Lindau tumor suppressor)
- VPS35L (VPS35 endosomal protein sorting factor like)
- WASHC5 (WASH complex subunit 5)
- WDR11 (WD repeat domain 11)
- WNT3 (Wnt family member 3)
- WNT4 (Wnt family member 4)
- YY1 (YY1 transcription factor)
- ZMPSTE24 (zinc metallopeptidase STE24)
- ZNRF3 (zinc and ring finger 3)
- ZRSR2 (zinc finger CCCH-type, RNA binding motif and serine/arginine rich 2)
